GO term: cobalamin biosynthetic process
Species: Escherichia coli K-12
Database: Gene Ontology annotations
Description: The chemical reactions and pathways resulting in the formation of cobalamin (vitamin B12), a water-soluble vitamin characterized by possession of a corrin nucleus containing a cobalt atom.
Identifier: GO:0009236
Synonyms: cobalamin anabolism; cobalamin biosynthesis; cobalamin formation; cobalamin synthesis; vitamin B12 biosynthesis; vitamin B12 biosynthetic process
Parent terms: is a cobalamin metabolic process; is a tetrapyrrole biosynthetic process; is a water-soluble vitamin biosynthetic process
Aspect: biological process
Evidence codes: EXP inferred from experiment; IBA biological aspect of ancestor; IEA electronic annotation; IMP mutant phenotype

Genes annotated directly (4):
- btuR (cobinamide/cobalamin adenosyltransferase): acts upstream of or within, IMP PMID:2644187; IMP PMID:7592411 | involved in, IEA; IBA
- cobS (cobalamin 5'-phosphate synthase): acts upstream of or within, IMP PMID:7592411 | involved in, IBA; IEA
- cobT (nicotinate-nucleotide--dimethylbenzimidazole phosphoribosyltransferase): acts upstream of or within, IMP PMID:7592411 | involved in, IEA; IBA
- cobU (cobinamide-P guanylyltransferase/cobinamide kinase): acts upstream of or within, EXP PMID:7592411 | involved in, IEA

Genes annotated directly: involved in, IEA (4):
cobC, cysG, eutT, purC
